Organism: Homo sapiens
Source: Harmonizome dataset GWASdb SNP-Disease Associations
Set type: disease
Association: gene-disease associations by manual GWAS curation
Measurement: genetic association by data aggregation from genome-wide association and other genetic association studies

Genes (21):
- SP140 (SP140 nuclear body protein)
- IRF4 (interferon regulatory factor 4)
- ACOXL (acyl-CoA oxidase like)
- IRF8 (interferon regulatory factor 8)
- BAK1 (BCL2 antagonist/killer 1)
- FAS (Fas cell surface death receptor)
- BCL2 (BCL2 apoptosis regulator)
- LEF1 (lymphoid enhancer binding factor 1)
- FARP2 (FERM, ARH/RhoGEF and pleckstrin domain protein 2)
- CASP8 (caspase 8)
- PRKD2 (protein kinase D2)
- C11orf21 (chromosome 11 open reading frame 21)
- QPCT (glutaminyl-peptide cyclotransferase)
- PPIL3 (peptidylprolyl isomerase like 3)
- HLA-DQA1 (major histocompatibility complex, class II, DQ alpha 1)
- TERT (telomerase reverse transcriptase)
- HDLBP (high density lipoprotein binding protein)
- PPP2R5E (protein phosphatase 2 regulatory subunit B'epsilon)
- CPEB1 (cytoplasmic polyadenylation element binding protein 1)
- CENPF (centromere protein F)
- DISC1 (DISC1 scaffold protein)

Set: chronic lymphocytic leukemia
A chronic leukemia characterized by abnormal B-lymphocytes and often generalized lymphadenopathy. In patients presenting predominately with blood and bone marrow involvement it is called chronic lymphocytic leukemia (CLL); in those predominately with enlarged lymph nodes it is called small lymphocytic lymphoma. These terms represent spectrums of the same disease. (Experimental Factor Ontology, EFO_0000095)
Link: http://jjwanglab.org/gwasdb/gwasdb2/gwasdb2/go_trait/DOID:1040
